GO term: osmosensory signaling pathway
Species: Dictyostelium discoideum
Database: Gene Ontology annotations
Description: The series of molecular signals initiated in response to osmotic change.
Identifier: GO:0007231
Synonyms: osmolarity sensing; osmolarity sensing signaling pathway; osmolarity sensing signalling pathway; osmosensory signal transduction; osmosensory signalling pathway; signal transduction during osmotic stress
Parent terms: is a intracellular signal transduction; is a cellular response to osmotic stress
Child terms with annotated genes: osmosensory signaling via phosphorelay pathway (1)
Aspect: biological process
Evidence codes: IMP mutant phenotype

Genes annotated directly (3):
- acgA (adenylate cyclase): involved in, IMP PMID:14718564
- cnrF (EF-hand domain-containing protein): involved in, IMP PMID:24335649
- rab11A (Rab GTPase): involved in, IMP PMID:11686306; IMP PMID:24335649

Further genes annotated to more specific terms (1):
- dokA (histidine kinase)
